abnormality of the upper respiratory tract
Homo sapiens, Harmonizome dataset HPO Gene-Disease Associations

An abnormality of the upper respiratory tract. (Human Phenotype Ontology, HP_0002087)

Link: http://compbio.charite.de/hpoweb/showterm?id=HP:0002087
Set type: phenotype
Association: gene-phenotype associations by mapping disease genes to disease phenotypes
Measurement: association by data aggregation

Genes (232):
SCNN1B, TAPBP, IDS, PPP2R1B, PIK3CD, IL2RG, CTC1, CCDC39, SCNN1G, BRCA2, UBE3B, SERPING1, FANCG, CREBBP, PMP22, MYCN, TBL2, RPGR, LAMA3, KRT6A, TRPV4, TNFRSF13C, CCDC40, BAZ1B, CD19,
PAX3, CCNO, MMP1, VPS13B, CD79A, POR, RFC2, SOX9, KRAS, DNAAF1, SF3B4, DNAAF19, SNIP1, AHDC1, SDHC, DDR2, MSH6, HYDIN, BRIP1, FGF20, NFIX, FANCI, IDUA, FLNA, EIF4A3,
FANCL, PCNT, KRT16, PRX, ORC4, ERBB2, FGFR1, DLEC1, CFTR, SCARF2, RMRP, EGFR, CD79B, NCF1, DCTN1, SDHD, SCNN1A, ELN, FANCM, MAP3K8, NOP10, KIF22, CD81, IL21R, FANCF,
NOTCH3, SOX2, FBN1, GTF2I, DKC1, KRT17, TAP1, SLC26A4, KCNJ10, CR2, IRF1, RAI1, LIMK1, RSPH9, DNMT3B, GNPTAB, RHBDF2, BRAF, LBR, SLC67A1, F12, NBN, FOXE1, RARB, ZMYND10,
COL7A1, HSPG2, WRN, AMER1, DICER1, DNAH11, TBX3, MFN2, MSH2, EHMT1, DNAAF11, TAP2, PROKR2, TERT, HOXD13, STRA6, SLC26A2, POLR1C, EBP, LRP4, GTF2IRD1, ERCC4, ITGA8, MKS1, ODAD1,
PTH1R, RSPH1, NHP2, OTX2, IGHM, ICOS, FANCA, RSPH4A, FLNB, PDGFRB, PIK3R1, DNAAF3, GDAP1, WNT7A, ADAMTSL2, TNFRSF13B, CD8A, FRAS1, NCF4, SOX3, ZIC3, NEK1, MS4A1, FGFR2, DRC1,
RASSF1, MEIS2, KIF7, WNT3, IGLL1, FANCD2, CYBB, PGM3, SEMA3E, POLR1D, TINF2, HYLS1, BMPER, TERC, SMAD4, WRAP53, FGFR3, PIK3CA, HDAC4, ODAD2, DNAI1, DRC2, ASAH1, TNFSF12, LRBA,
USB1, MGP, HRAS, KRT6B, PLG, FERMT1, BLM, GLI3, DNAL1, SFTPA2, LRRC8A, CLIP2, DNAAF4, SETBP1, FBN2, PRKN, LTBP4, FOXF1, RIN2, SLX4, EDN1, RTEL1, PORCN, C1R, FANCC,
PRKCD, TCTN3, SPAG1, RAD51C, CYBA, FREM2, FANCE, ATM, TCF3, CHD7, RET, HESX1, SLC52A3, MLH1, CFAP298, FANCB, SLC5A7, TCOF1, FOXI1, SDHAF2, GRIP1, BLNK, DNAI2, DHCR7, COL2A1,
NCF2, MATR3, PALB2, KAT6B, PRRX1, RAB3GAP2, NFKB2
